Organism: Homo sapiens
Source: Human Reference Atlas ASCT+B tables
Organ: kidney
References: PMID:31249312, PMCID:PMC6597610; https://doi.org/10.1038/s41467-019-10861-2; https://doi.org/10.1038/s41586-020-2941-1; https://doi.org/10.1126/science.aat5031

Gene markers (5):
APOE, CD1C, CD1E, FCER1A, HLA-DRA

Protein markers (1):
HLA-DRA

Cell type: Dendritic Cell (general), kidney
Located in: Interstitium
